Organism: Homo sapiens
Source: miEAA, NPInter mature

microRNAs (15):
hsa-miR-1197, hsa-miR-26b-3p, hsa-miR-3148, hsa-miR-3173-3p, hsa-miR-3184-5p, hsa-miR-320a-3p, hsa-miR-320b, hsa-miR-320c, hsa-miR-320d, hsa-miR-423-3p, hsa-miR-466, hsa-miR-573, hsa-miR-590-3p, hsa-miR-593-3p, hsa-miR-640

microRNA set: ORM2
